Organism: Homo sapiens
Source: DisGeNET, curated associations
Class: Mental or Behavioral Dysfunction

Associated genes (7):
- TOR1A (torsin family 1 member A): score 0.31; CTD; 1 papers
- GLRA1 (glycine receptor alpha 1): score 0.30; CTD; 1 papers
- GNAL (G protein subunit alpha L): score 0.30; CTD; 1 papers
- ALDH5A1 (aldehyde dehydrogenase 5 family member A1): score 0.30; CTD; 1 papers
- PRKRA (protein activator of interferon induced protein kinase EIF2AK2): score 0.30; CTD; 1 papers
- KMT2B (lysine methyltransferase 2B): score 0.30; CTD; 0 papers
- THAP1 (THAP domain containing 1): score 0.30; CTD; 1 papers

Disease: Pseudodystonia
UMLS: C0752208
